Organism: Homo sapiens
Source: DisGeNET, all sources
Class: Finding

Score 0.1 to 0.3 (8):
ACO2, MECP2, PTCH1, SCN8A, CDKL5, PIGQ, POLR3H, UNC80

Disease: Appendicular hypotonia
UMLS: C4022919
